Organism: Mus musculus
Source: miEAA, NPInter mature

microRNAs (6):
mmu-miR-3064-5p mmu-miR-3085-3p mmu-miR-135a-5p mmu-miR-149-5p mmu-miR-326-3p mmu-miR-330-5p

microRNA set: NONMMUG041134
